Organism: Homo sapiens
Source: Harmonizome dataset HMDB Metabolites of Enzymes
Set type: metabolite
Association: protein-metabolite associations by manual literature curation
Measurement: association by literature curation

Genes (34):
- APOA1 (apolipoprotein A1)
- APOA4 (apolipoprotein A4)
- APOA5 (apolipoprotein A5)
- APOB (apolipoprotein B)
- APOC3 (apolipoprotein C3)
- APOE (apolipoprotein E)
- CD36 (CD36 molecule (CD36 blood group))
- CEL (carboxyl ester lipase)
- CES1 (carboxylesterase 1)
- CETP (cholesteryl ester transfer protein)
- CPT1A (carnitine palmitoyltransferase 1A)
- CPT1B (carnitine palmitoyltransferase 1B)
- CPT2 (carnitine palmitoyltransferase 2)
- DGAT1 (diacylglycerol O-acyltransferase 1)
- DGAT2 (diacylglycerol O-acyltransferase 2)
- LIPA (lipase A, lysosomal acid type)
- LIPC (lipase C, hepatic type)
- LIPE (lipase E, hormone sensitive type)
- LIPF (lipase F, gastric type)
- LIPG (lipase G, endothelial type)
- LPL (lipoprotein lipase)
- MGLL (monoglyceride lipase)
- MOGAT1 (monoacylglycerol O-acyltransferase 1)
- MOGAT2 (monoacylglycerol O-acyltransferase 2)
- MOGAT3 (monoacylglycerol O-acyltransferase 3)
- MTTP (microsomal triglyceride transfer protein)
- P4HB (prolyl 4-hydroxylase subunit beta)
- PLB1 (phospholipase B1)
- PNLIP (pancreatic lipase)
- PNLIPRP1 (pancreatic lipase related protein 1)
- PNLIPRP2 (pancreatic lipase related protein 2 (gene/pseudogene))
- PNPLA3 (patatin like domain 3, 1-acylglycerol-3-phosphate O-acyltransferase)
- PNPLA4 (patatin like domain 4, phospholipase and triacylglycerol lipase)
- SLC27A1 (solute carrier family 27 member 1)

Set: TG(20:1(11Z)/18:3(6Z,9Z,12Z)/20:4(5Z,8Z,11Z,14Z))
Link: http://www.hmdb.ca/metabolites/HMDB50612
